Organism: Homo sapiens
Source: CellMarker 2.0
Tissue: Breast
Condition: Breast Cancer

Marker genes (6):
- ACTA2 (actin alpha 2, smooth muscle): experiment (PMID 34611125)
- COL1A2 (collagen type I alpha 2 chain): experiment (PMID 34611125)
- DCN (decorin): experiment (PMID 34611125)
- MCAM (melanoma cell adhesion molecule): experiment (PMID 34611125)
- MYH11 (myosin heavy chain 11): experiment (PMID 34611125)
- TAGLN (transgelin): experiment (PMID 34611125)

Cell type: Pericyte, Breast, Breast Cancer
Cell Ontology: CL:0000669
Papers: Single-cell RNA sequencing reveals cell heterogeneity and transcriptome profile of breast cancer lymph node metastasis. Oncogenesis 2021 (PMID 34611125)
